MAP kinase kinase activity
Caenorhabditis elegans, Gene Ontology annotations

Catalysis of the concomitant phosphorylation of threonine (T) and tyrosine (Y) residues in a T-X-Y motif in the activation loop of a MAP kinase (MAPK) substrate.

Identifier: GO:0004708
Synonyms: ERK activator kinase activity; MAPK activator activity; MAPKK activity
Parent terms: is a protein serine/threonine/tyrosine kinase activity
Child terms with annotated genes: JUN kinase kinase activity (2)
Aspect: molecular function
Evidence codes: IBA biological aspect of ancestor; IDA direct assay; IEA electronic annotation

Genes annotated directly (2):
- mek-1 (Dual specificity mitogen-activated protein kinase kinase mek-1): enables, IDA (has input kgb-1) PMID:15116070; IEA; IBA
- sek-1 (Dual specificity mitogen-activated protein kinase kinase sek-1): enables, IDA PMID:11751572; IEA; IBA

Genes annotated directly: enables, IEA; IBA (5):
jkk-1, mek-2, mkk-4, sek-4, sek-6

Genes annotated directly: enables, IBA (4):
strd-1, mek-5, sek-5, sek-3
